Gene list: decreased circulating triglyceride level
Species: Mus musculus (genes given as human orthologs)
Database: Harmonizome dataset MPO Gene-Phenotype Associations
Description: reduced concentration of naturally occurring esters of three fatty acids and glycerol in the blood; triglycerides are widespread in adipose tissue, commonly circulate in the blood in the form of lipoproteins, and are involved in the process of bidirectional transference of adipose fat and blood glucose with the liver (Mammalian Phenotype Ontology, MP_0002644)
Link: http://www.informatics.jax.org/searches/Phat.cgi?id=MP:0002644
Set type: phenotype
Association: gene-phenotype associations from phenotyping studies of knockout mice
Measurement: association by various assays depending on phenotype

Genes (133):
ABCB11 ABHD5 ADIPOR2 AEBP1 AGRP AHSG ANGPTL3 ANGPTL4 ANGPTL8 APOA4 APOB APOC3 APOE APOF APOM AQP3 ARHGEF4 ARRDC3 BAG3 BSCL2 C3 CACNA1B CAPZB CAT CBL
CBX6 CEACAM1 CEBPB CES1 CHRM3 CIDEA CIDEB CIDEC CISD2 CLPS CNOT3 CRHR2 DGAT1 DGAT2 DLL1 DNAJC15 DUSP1 ELK4 ELMOD1 FABP4 FABP6 FAM117B FFAR1 FGF23 FOXA1
FOXO1 G6PC2 GALC GATM GHR GNAS GPAM GRIN2D GSTK1 HCN4 HIF1AN HNF4A HPN HSD11B1 HSD3B7 HTR2C IGFBP3 INPP5K INPPL1 INS INSIG1 KISS1R KLB LDLR LEPR
LIF LIPE LMNA MARK2 MARK4 MC3R MFSD2A MGLL MIA2 MIR122 MOGAT2 MSTN MTTP MYO7A NCOA3 NKX2-3 NR2C2 NXPH4 OSTM1 PANK1 PCK1 PDE6B PHYH PIK3CB PITPNA
PITX3 PLA2G12B PLIN2 PNPLA2 PPARG PPARGC1B PPP1R3B RNF10 SCD SCP2 SGMS2 SGO2 SIK3 SIRT7 SLC16A1 SLC27A5 SLC38A10 SLC51A SLC5A10 SPART SPP1 SREBF1 STARD10 THRB TMEM167A
TNF TRPC3 UBR1 UCP1 UMOD USH1C USHBP1 WWOX
